GO term: cardiac septum morphogenesis
Species: Homo sapiens
Database: Gene Ontology annotations
Description: The process in which the anatomical structure of a cardiac septum is generated and organized. A cardiac septum is a partition that separates parts of the heart.
Identifier: GO:0060411
Synonyms: heart septum morphogenesis
Parent terms: is a anatomical structure morphogenesis; part of cardiac chamber morphogenesis; part of cardiac septum development
Child terms with annotated genes: outflow tract septum morphogenesis (23); foramen ovale closure (1); ventricular septum morphogenesis (35); atrial septum morphogenesis (11)
Aspect: biological process
Evidence codes: IEA electronic annotation; IMP mutant phenotype; ISS sequence or structural similarity

Genes annotated directly (4):
- HAND1 (heart and neural crest derivatives expressed 1): involved in, IMP PMID:19586923
- HEY1 (hes related family bHLH transcription factor with YRPW motif 1): involved in, ISS
- NKX2-5 (NK2 homeobox 5): involved in, IEA
- NOTCH2 (notch receptor 2): involved in, IEA

Genes annotated directly: involved in, ISS; IEA (5):
BMP7, BMP5, NOTCH1, JAG1, HEY2

Further genes annotated to more specific terms (45):
- ACVR1 (activin A receptor type 1)
- ADAMTS19 (ADAM metallopeptidase with thrombospondin type 1 motif 19)
- APLNR (apelin receptor)
- BMP4 (bone morphogenetic protein 4)
- BMPR1A (bone morphogenetic protein receptor type 1A)
- BMPR2 (bone morphogenetic protein receptor type 2)
- CITED2 (Cbp/p300 interacting transactivator with ED-rich tail 2)
- ENG (endoglin)
- FGF8 (fibroblast growth factor 8)
- FGFR2 (fibroblast growth factor receptor 2)
- GATA4 (GATA binding protein 4)
- GATA6 (GATA binding protein 6)
- HES1 (hes family bHLH transcription factor 1)
- HEYL (hes related family bHLH transcription factor with YRPW motif like)
- ID2 (inhibitor of DNA binding 2)
- ISL1 (ISL LIM homeobox 1)
- LRP2 (LDL receptor related protein 2)
- MIR1-1 (microRNA 1-1)
- MIR17HG (miR-17-92a-1 cluster host gene)
- NOG (noggin)
- NOS3 (nitric oxide synthase 3)
- NRP1 (neuropilin 1)
- NRP2 (neuropilin 2)
- PARVA (parvin alpha)
- PROX1 (prospero homeobox 1)
- RBPJ (recombination signal binding protein for immunoglobulin kappa J region)
- ROBO1 (roundabout guidance receptor 1)
- ROBO2 (roundabout guidance receptor 2)
- SEMA3C (semaphorin 3C)
- SLIT2 (slit guidance ligand 2)
- SLIT3 (slit guidance ligand 3)
- SMAD4 (SMAD family member 4)
- SMAD6 (SMAD family member 6)
- SMAD7 (SMAD family member 7)
- SOX11 (SRY-box transcription factor 11)
- SOX4 (SRY-box transcription factor 4)
- TBX1 (T-box transcription factor 1)
- TBX2 (T-box transcription factor 2)
- TBX20 (T-box transcription factor 20)
- TGFB2 (transforming growth factor beta 2)
- TGFBR1 (transforming growth factor beta receptor 1)
- TGFBR2 (transforming growth factor beta receptor 2)
- TGFBR3 (transforming growth factor beta receptor 3)
- ZFPM1 (zinc finger protein, FOG family member 1)
- ZFPM2 (zinc finger protein, FOG family member 2)
